Synaptic term: regulation of neurotransmitter uptake
Species: Homo sapiens
Database: SynGO
GO term: GO:0051580

Annotated genes (5):
- ARL6IP5 (ARF like GTPase 6 interacting protein 5): PMID 11242046 (intacttissue, nonneuron, ip, y2h, tmmtransport, rnai, overexpression)
- DRD2 (dopamine receptor D2): PMID 12223553 (intacttissue, voltammetry, knockout, antagonist)
- DRD3 (dopamine receptor D3): PMID 27393374 (intacttissue, voltammetry, antagonist)
- FLOT1 (flotillin 1): PMID 21399631 (cultneuron, nonneuron, confocal, generic, rnai, overexpression)
- SYNGR3 (synaptogyrin 3): PMID 19357284 (cultneuron, nonneuron, tmmtransport, overexpression)
